Relations of Homo sapiens FAM107A in MSigDB transcription factor motif sets, through Pathway Commons

FAM107A has its expression controlled by AR; IL10; MEIS1; PAX2; RFX1; TGIF1.